Organism: Homo sapiens
Source: Probes & Drugs

Targets (30):
- CYP2D6 (cytochrome P450 family 2 subfamily D member 6 (gene/pseudogene)): biochemical pActivity 5.43
- CYP2C8 (cytochrome P450 family 2 subfamily C member 8): biochemical pActivity 5.43
- CYP2S1 (cytochrome P450 family 2 subfamily S member 1): biochemical pActivity 5.43
- CYP2C18 (cytochrome P450 family 2 subfamily C member 18): biochemical pActivity 5.43
- CYP2C9 (cytochrome P450 family 2 subfamily C member 9): biochemical pActivity 5.43
- CYP2F1 (cytochrome P450 family 2 subfamily F member 1): biochemical pActivity 5.43
- CYP2A13 (cytochrome P450 family 2 subfamily A member 13): biochemical pActivity 5.43
- CYP3A7 (cytochrome P450 family 3 subfamily A member 7): biochemical pActivity 5.43
- CYP4B1 (cytochrome P450 family 4 subfamily B member 1): biochemical pActivity 5.43
- CYP1A1 (cytochrome P450 family 1 subfamily A member 1): biochemical pActivity 6.52; cellular pActivity 5.82
- CYP2B6 (cytochrome P450 family 2 subfamily B member 6): biochemical pActivity 5.43
- CYP3A4 (cytochrome P450 family 3 subfamily A member 4): biochemical pActivity 5.43
- CYP4A11 (cytochrome P450 family 4 subfamily A member 11): biochemical pActivity 5.43
- CYP3A5 (cytochrome P450 family 3 subfamily A member 5): biochemical pActivity 5.43
- CYP2R1 (cytochrome P450 family 2 subfamily R member 1): biochemical pActivity 5.43
- HDAC6 (histone deacetylase 6): biochemical pActivity 5.81
- CYP4F2 (cytochrome P450 family 4 subfamily F member 2): biochemical pActivity 5.43
- CYP3A43 (cytochrome P450 family 3 subfamily A member 43): biochemical pActivity 5.43
- CYP2C19 (cytochrome P450 family 2 subfamily C member 19): biochemical pActivity 5.43
- CYP2E1 (cytochrome P450 family 2 subfamily E member 1): biochemical pActivity 5.43
- CYP4A22 (cytochrome P450 family 4 subfamily A member 22): biochemical pActivity 5.43
- CYP2J2 (cytochrome P450 family 2 subfamily J member 2): biochemical pActivity 5.43
- CYP4F3 (cytochrome P450 family 4 subfamily F member 3): biochemical pActivity 5.43
- CYP4F8 (cytochrome P450 family 4 subfamily F member 8): biochemical pActivity 5.43
- CYP2A6 (cytochrome P450 family 2 subfamily A member 6): biochemical pActivity 5.43
- CYP2A7 (cytochrome P450 family 2 subfamily A member 7): biochemical pActivity 5.43
- CYP1B1 (cytochrome P450 family 1 subfamily B member 1): biochemical pActivity 5.43
- CYP2W1 (cytochrome P450 family 2 subfamily W member 1): biochemical pActivity 5.43
- CYP2U1 (cytochrome P450 family 2 subfamily U member 1): biochemical pActivity 5.43
- CYP1A2 (cytochrome P450 family 1 subfamily A member 2): biochemical pActivity 5.51

Compound: TMS
